# camera-type eye morphogenesis

Organism: Homo sapiens
Source: miEAA, miRPathDB GO Biological process mature

microRNAs (21):
- hsa-miR-1-3p
- hsa-miR-101-3p
- hsa-miR-128-1-5p
- hsa-miR-128-2-5p
- hsa-miR-140-5p
- hsa-miR-193a-3p
- hsa-miR-199a-5p
- hsa-miR-200a-3p
- hsa-miR-200b-3p
- hsa-miR-200c-3p
- hsa-miR-206
- hsa-miR-214-3p
- hsa-miR-221-3p
- hsa-miR-3186-3p
- hsa-miR-34a-5p
- hsa-miR-429
- hsa-miR-4700-5p
- hsa-miR-494-3p
- hsa-miR-6870-3p
- hsa-miR-7-1-3p
- hsa-miR-96-5p
